GO term: cellular response to angiotensin
Species: Bos taurus
Database: Gene Ontology annotations
Description: Any process that results in a change in state or activity of a cell (in terms of movement, secretion, enzyme production, gene expression, etc.) as a result of an angiotensin stimulus. Angiotensin is any of three physiologically active peptides (angiotensin II, III, or IV) processed from angiotensinogen.
Identifier: GO:1904385
Parent terms: is a cellular response to peptide hormone stimulus; is a response to angiotensin
Child terms with annotated genes: angiotensin-activated signaling pathway (11)
Aspect: biological process
Evidence codes: IEA electronic annotation

Genes annotated directly (3):
- PRKCD (protein kinase C delta): involved in, IEA
- RELA (RELA proto-oncogene, NF-kB subunit): involved in, IEA
- SLC30A10 (solute carrier family 30 member 10): involved in, IEA

Further genes annotated to more specific terms (11):
AGTR2, AGTR1, AGT, AGTRAP, SRC, ACTN2, CA2, AHCYL1, CAMK2A, ACE, MAS1
